# neuron part

Organism: Homo sapiens
Source: Harmonizome dataset COMPARTMENTS Curated Protein Localization Evidence Scores
Set type: cellular component
Association: protein-cellular component associations by integrating evidence from manual literature curation
Measurement: association by literature curation

Any constituent part of a neuron, the basic cellular unit of nervous tissue. A typical neuron consists of a cell body (often called the soma), an axon, and dendrites. Their purpose is to receive, conduct, and transmit impulses in the nervous system. (Gene Ontology, GO_0097458)

Genes (881):
CPLX2, PTGS2, SYNM, NLGN4X, DBN1, ZFYVE27, ERC1, NRCAM, TAOK2, PCDH8, SNCA, SRR, DNM2, RAC3, GHSR, DCX, SIGMAR1, CCSAP, ACTN2, CABP1, CAPRIN1, MARK4, USP9X, GCHFR, APP,
TRIM9, ATP1A3, GRIN1, BASP1, GRIA4, RAB13, LRRK2, APBB1, SYNPO, CACNA1C, DST, GHRL, GRIN3A, SOD1, ALS2, TIAM2, SKOR1, HOMER2, SNAP25, CABP4, SPOCK1, EPHA5, TPGS1, SLC6A3, KPTN,
HTT, DNER, SNCAIP, SLC32A1, SEMA6A, LRRTM1, MAPT, TMEM100, GRM7, INPP5K, RASGRF1, NEFL, SHANK1, CREB3, NCS1, NEFM, ATXN10, SRGAP3, FRMPD4, ACAD9, NEFH, KCND2, ACADM, PPT1, NCDN,
NDN, ANKS1B, HEPACAM, OTX2, PICK1, DLGAP2, STMN2, DTNBP1, RAB39B, MPDZ, PPP1CA, MYO5A, CIB1, CPEB3, CTNND2, STX1A, KIF13B, SRGAP2, HCFC1, CLN3, ATCAY, RAB27A, CNTN4, VAMP7, ERC2,
RBM3, ARHGEF15, HPN, THY1, TGFB2, PINK1, SIRT2, CDH13, STAU1, UNC13A, CDC42, LIMK1, LAMP5, CACNG5, IGHMBP2, FGF13, ANG, SLC30A3, RAB5A, SHISA9, SARM1, PARD3, MAGEE1, GRIK3, APBB2,
DLG4, GRIA1, NSMF, GPER1, SMARCE1, TENM2, TENM4, EFHC1, DSCAM, NRSN1, NRXN1, ERMN, DPYSL3, BIN1, EPHB2, CDK5R1, STRN, KPNA5, KPNA1, ARFGEF2, NUFIP1, APOE, APOD, SGCE, SYNDIG1,
SMARCB1, RGS14, INA, BSN, MME, CACNG8, RIMS3, RIMS1, KIF1B, RIMS4, ATF4, PDE2A, TWF2, ZNF385A, CTNNA2, HDAC6, RNF6, RACK1, PLK2, DAB2IP, TOR1A, ROBO2, CRHBP, OPA1, PRSS12,
SACS, FARP1, RAPGEF2, CDK5, PRKCG, PPFIA4, SIPA1L1, ADGRL1, PI4K2A, RNF40, SMARCA4, SMARCA2, DPF3, DPF1, MYOC, AAK1, TMEM185A, PTPRO, SLC38A7, SMARCC1, SMARCC2, PRKN, PAK1, CCK, SRCIN1,
NEURL1, CNIH3, CNIH2, SEMA4C, CAPN2, FKBP4, NR1D1, ARID1A, CPEB4, COA8, STAT1, RPL28, RPS6, ZPR1, CYFIP1, PACSIN1, ADCY2, ATP7A, IQGAP1, STRN3, ANKS1A, PICALM, GPM6A, MAGI2, ACTL6B,
NFIB, GAL, NF1, CHRNA4, CNTNAP4, AVIL, SMARCD3, CLU, BNIP3, CALB1, NETO1, SMARCD1, NCMAP, CXADR, RAB17, PPFIA1, RELN, PPFIA3, PPFIA2, TRAPPC4, CHRNA3, PDLIM5, TH, UNC13B, GRIN3B,
DOCK7, PCLO, ARHGEF7, MICALL2, EPHA8, UNC13C, CNTNAP2, DNM3, SCN2A, EPHA4, FRMD7, MPST, GRID1, SYNPR, GRIA2, GHRH, GIPC1, AXIN2, WFS1, CTNNB1, AXIN1, LDLRAP1, GRIK5, GRIK4, CASK,
TBC1D24, GRIP1, KCNQ3, GRIK2, RAB3A, GRIK1, PSEN2, PSEN1, KCNQ2, GRID2, GABRG2, NFASC, CDKL5, PTK2B, CRIPT, EPS8, ARF1, UHMK1, SMO, SCN8A, COBL, MTMR2, DIXDC1, GRIN2B, GRIN2C,
GRIN2A, LGI3, STX3, P2RY1, PTEN, IL1RAPL1, ACHE, SNPH, GRIN2D, CAD, VAMP1, ANK3, GRM6, GRM5, CCR2, GRM4, GRM8, ARPC2, ITPR3, SNAP23, GRM1, DVL1, GRM2, TRPV4, CNTN2,
VAMP3, VAMP2, KCNAB2, MC1R, CDK16, GRM3, SNAP29, STON2, FZD2, SHANK3, LRP6, LRP4, FZD6, FZD7, EPB41L3, CNTNAP1, NPTN, MAP1S, RPS6KB1, ITSN1, SYP, DRD2, SYT1, SHANK2, FZD1,
TP63, NRP1, SPTBN4, NLGN1, SPTBN1, CYFIP2, KCNA1, HTR2B, DOC2A, GRIA3, MACO1, KCNA2, SLC17A8, RUFY3, SAMD4A, SLC17A6, SH3KBP1, PRKAR2B, KCNN1, KCNN3, LIN7C, RASGRP2, LIN7A, VTI1A, VTI1B,
FZD3, KCNN4, SCN1B, KCNN2, LIN7B, NTRK2, HNMT, KLC3, TANC1, TBX21, SLC6A1, NTRK1, SLC6A4, SEPTIN5, SEPTIN6, EPHA7, HTR6, AQP11, NCF1C, LRRC4, TXN2, HRH3, KNDC1, KLC2, PPP1R1B,
VIP, STAR, RAB11A, RAB11B, CLDN5, SOS1, TNFRSF1B, TNFRSF1A, FOSL1, VIM, CCNG1, RGS2, KCNC4, IFT20, PTPRK, FEZ1, LYN, NDUFS7, CPNE6, CPNE5, GLUL, CTSV, ATP6AP2, ACOT7, SCN1A,
P2RX4, NCOA1, PDE9A, SNCG, PPP1R9A, BTD, KATNB1, P2RX1, CHRNA7, MYCBP2, ZDHHC5, HTR5A, TNK2, ADA, SEZ6, PRPH, HOMER3, SIAH2, PLXDC1, FBXO45, ENO2, SST, BACE1, RTN4, SYDE1,
TSGA10, SNCB, NRTN, HOMER1, MAP2, STIM1, DCTN2, CDH1, SHARPIN, NCF1, NECTIN1, NETO2, SLC5A7, UCN, RRM1, CASP8, DDN, SLC4A8, GIP, KCNB1, LRP8, P2RX3, GABBR2, P2RX2, PEX5L,
P2RX6, ROBO1, DENND1A, ROBO3, IGSF9, NPM1, SLC6A2, MAX, GABBR1, FKBP15, PDE11A, TOP1, SHROOM2, BDKRB1, KIF5B, IFNGR1, SYT5, SYT4, ACSL4, ADRA2C, TMPRSS3, TMPRSS5, CNGB1, IGSF9B, KCND3,
PCSK2, CNGA3, FAM107A, NDEL1, BMPR2, CST3, ADAM10, CNR2, BOC, LAMA2, HTR3A, LMTK1, KCND1, SLC17A7, SLC1A4, VPS16, PTCH1, SEZ6L, ABAT, PSPH, CADPS2, ITGA3, DDC, ITGA2, BMPR1A,
ALDOC, TMOD2, ITGA1, CALM2, CALM3, SYNGAP1, SLC1A2, SLC1A3, PHAX, SLC18A2, ADD1, GOT1, DAG1, LPAR1, PTPN13, CALM1, RCVRN, CADM2, CADM1, ITGA8, ABI1, MAG, KCTD12, SNAP47, KLHL17,
PRKCA, KLHL14, PRKCZ, ILK, GDI1, UBXN1, L1CAM, CYP11A1, IAPP, MYH10, KCTD16, MOB2, EEF1A2, RGS7, FMR1, SCN10A, DCC, PAM, FYN, CALCA, ARHGAP4, SUMO1, MIB1, HCN1, HCN4,
PFN2, MYH14, PDE1B, ATP2B2, PTPRN2, SORL1, TACR3, TACR1, PPM1A, PPP1CB, PPP1CC, ADCY10, ITPR1, IGF1R, ADCY9, ADCY4, S100B, CCR4, GABARAPL1, PDE1A, NRP2, ACTN4, ACTN1, SLC9A6, PLCB4,
POU4F1, LZTS1, SEMA3A, RIN1, MYO6, SLC12A5, NPFF, ASIC2, EXOC4, MYL7, INPP5J, MPP4, CHRNB3, MAP2K1, MAP2K4, SHTN1, CACYBP, LUZP6, ASS1, GAP43, APC, DLG2, ADCYAP1, ANK1, ANK2,
DLG3, PALMD, EPHB1, LRRC4B, RAP1A, NEUROG1, GAD2, ADAM21, CHRNA10, CCN3, ATP1A2, SPHK1, MYO10, RGS10, CHRM3, AVP, PREX1, SYN1, RBFOX3, IL6ST, MAP3K12, DBNL, FLNA, NMB, NMU,
MYO1D, BEGAIN, PAFAH1B1, DPYSL5, DPYSL2, PMM1, PMM2, RGS11, CPLX1, NPTX1, TSHZ3, ACTB, SV2A, EXOC7, GNB3, SNX18, PJVK, AMFR, NRG1, SEZ6L2, IRX3, OPHN1, CAMK2N1, TSC1, RAB8A,
PPP5C, SLC25A27, GNB1, LPAR3, RAB8B, TIMP2, UCHL1, AHCY, IFT52, IFT57, CDH8, ARHGEF2, ASCL1, IGF2BP1, KIF1A, CANX, PSD2, RAP1GAP2, TPH1, TPH2, BRAF, PVALB, CYP17A1, AURKA, CAMK1G,
SDC2, BAIAP2, NUMA1, JPH4, HTR2A, KCNC3, CHRFAM7A, BAG3, MAF1, CYGB, TSC2, RHOA, AGRP, NTNG2, ZWINT, NRSN2, CYBA, CYBB, SPTBN2, ULK1, CHAT, TAC1, TGFB1, TGFB3, EEA1,
SCN11A, ARG1, FBXO2, YWHAZ, MBP, BECN1, TNFRSF21, KIF3A, INHA, BRS3, CNKSR2, PCP2, ITPKA, RARA, KATNA1, AQP1, CA2, CAMK2D, RHEB, TRPV2, BRINP3, MYD88, ORAI2, FABP7, CACNA1B,
CACNA1F, BGLAP, PQBP1, KCNJ11, KCNJ2, CRMP1, FOS, KISS1, CCL2, GSK3B, FADD, CACNA1A, KCNJ14, GABRA5, GABRA2, DRD4, CRHR1, DAB1, EIF5A, EFNA2, UCN3, MAPK1, PML, DICER1, AP3D1,
OPRD1, KLHL1, KNCN, CX3CR1, PPFIBP2, MTHFR, PIAS3, ARRB1, ARRB2, DTNA, ACVRL1, CHL1, ATP6V0D1, ADORA1, PLK3, SMURF1, OXT, GNAS, UBE2I, TPX2, CHRM1, S100A5, S100A4, S100A1, PPFIBP1,
GRK4, RESP18, PALM, CRP, CRH, NCAM2, PURA, GNAT1, KIRREL1, SLC8A3, DHODH, GCOM1, PCDH9, LAMP1, QDPR, GPI, GNAO1, CXCR4, CIT, KCNIP4, CTNND1, DLG1, MAPK8IP3, MAPK8IP1, KCNIP3,
KCNIP1, NQO1, ALCAM, FSTL3, RHO, GNAT2, PPEF2, GUCA1B, MYO7A, GNGT1, GUCA1A, SPTBN5, RP1, MAK, GUCY2D, GRK1, RDH12, OPN1LW, GUCA1C, PDE6G, PDE6A, PDE6B, NAPEPLD, GUCY2F, TULP1,
OPN1MW2, OPN1SW, PROM1, OPN1MW, DHRS3, ABCA4, ARR3, PHLPP2, GNAT3, OCRL, RPGR, RP1L1, CDHR1, PCDH15, ROM1, SAG, CNGA1, MYO3B, CIB2, USH1C, NOS1, RDH11, CNGB3, MYRIP, AHI1,
MERTK, IQCB1, PDC, PTGS1, MYO3A, AIPL1
